Organism: Caenorhabditis elegans
Source: WormEnrichr library GO Cellular Component AutoRIF
Set type: genes linked to the term through PubMed papers that mention both

Genes (18):
cdc-42, cdk-1, cyk-4, ect-2, gpr-1, gsk-3, insc-1, let-502, lin-5, nmy-2, par-3, par-6, pkc-3, rga-3, rga-4, rho-1, rpm-1, sfa-1

Gene list: cell cortex part (GO:0044448)
